Transcription factor: ZNF181 (zinc finger protein 181)
Species: Homo sapiens
Database: ChEA3 tissue library, prostate
Content: genes co-expressed with the factor in samples of this tissue

Co-expressed genes (300):
ZNF776 ZNF780B ZNF708 THUMPD1 ATP11B PCMTD1 BRWD1 ZNF254 ZDHHC21 ZNF573 ZNF320 CRBN KRABD5 ZNF253 ZNF189 PUS7L ZNF780A ZFP30 ZNF260 ZNF33B ZNF480 ZNF528 ZNF606 ZNF559-ZNF177 ARL5A
ZBTB44 ZNF790 ZNF880 DNAJB14 COQ7 CAPN7 ZNF721 ZNF510 ZNF493 ZNF559 ZNF24 ZFYVE16 ZNF507 ZNF43 ZNF280D SYNJ2BP ZNF148 SLX4IP TRIP11 POLI ZNF197 ZNF644 SECISBP2L NAPG SLC35A3
ZNF441 UBE3A RABEP1 DPY19L3 TLK1 ZNF233 GCC2 TBCEL ATP8A1 CASD1 PGBD2 ZNF529 PIAS2 RBM39 FNTA DPH6 STX19 PHC3 FBXO22 METTL14 ZBTB37 HYCC2 ZNF226 PTAR1 RLIM
DCAF16 ZFP14 BKGD N4BP2L2 ZNF85 ZNF799 AC092881.1 ICE2 DCAF17 GOLGB1 ZDHHC17 ZNF568 STX17 TXNDC15 KMT5B KANSL1L SLC35F5 CHIC1 CCDC186 ZNF33A TRIM13 SCAI FBXL4 THAP6 CCDC14
LHFPL5 RAB8B TXLNGY CCNT2 SP3 FBXL3 DTWD1 POLK RP11-226E21.4 SLC25A36 ZNF207 ZNF283 ZNHIT3 DNAJC10 PCNX4 ZNF542P ALG13 ZNF91 MBTD1 CCDC91 SENP7 TTC19 TAB3 RP11-1023L17.1 TAS2R30
ZNF112 APPBP2 DPP8 SCAF11 ZNF621 ZNF782 ZNF587B ZBTB26 PTPN4 MAP3K2 ZNF432 ZNF610 ZNF585A ZNF546 GABPB1 GDAP2 HCFC2 ZNF235 SHPRH N4BP2 CCDC171 SAR1B TTC3 GK5 TTC14
ZNF808 CLHC1 ZNF426 ZNF616 ZNF227 TRIM33 ZZZ3 PGGT1B CBR4 USP15 RSRC2 AMN1 PPM1A RP11-1264N5.1 CEP70 ZNF224 RGS17 ZNF667 AL596220.1 SNAPC3 MSI2 BBIP1 TTC21B SRSF6 MYSM1
TMEM170B RNF138 SCRN3 MPV17L MLH3 ZNF84 USF3 PYGO1 MED28 MTERF2 PCMTD2 POU5F2 CARF ZNF540 ETFBKMT KLHL23 CEP290 PLCB1 ZNF451 TC2N MYEF2 ZSCAN23 METTL25 SENP6 ZNF566
ALG10B PSMD10P1 ZNF229 ZNF268 RGPD6 TRNT1 METTL21AP1 NME9 GRK3 PTGR2 DCUN1D1 PFN1P2 NAPB ZNF891 FBXO25 WDR5B INTS6 TET2 MKLN1 CD302 CMTR2 DYNAP USP33 TIGD1 CCT6B
NGLY1 SLC30A9 ATRX EPC2 ZNF652 PTGR3 IFT88 AC074141.3 TMEM168 HIBCH EPC1 AKAP11 NHLRC2 USP16 SPIN3 ZNF587 ZNF562 NHLRC3 SLC39A6 TMEM87B GCFC2 LRP2BP DDI2 TRPM7 PHOSPHO2
CFAP70 VN1R1 APH1B NKTR NOTCH2NLA UBN2 KLHL24 GUCY1A1 SERPINA10 ATAD2B USP45 TMEM106B ZNF37A SLC35A5 LCORL SPATA7 MTND4P15 TAF9BP1 TOGARAM1 NUFIP2 DMAC2L MTND2P2 MGAT4A HDAC8 ZNF350
BMPR1B SPDYA DDX17 AKAP19 ZNF737 GPR18 GOLM2 ZNF431 ZNF470 CLASP2 GPR22 HEMK2 TBL1XR1 CCNL2P1 MIA3 NBR1 TVP23C RANBP2 ZNF829 LIN7C ARIH1 ACADSB PARP11 HELZ SMAD4
